Organism: Homo sapiens
Source: miEAA, KEGG mature (part 1 of 2)

microRNAs (2376):
hsa-miR-6771-5p, hsa-miR-30e-5p, hsa-miR-3940-3p, hsa-miR-450a-5p, hsa-miR-487a-5p, hsa-miR-1915-3p, hsa-miR-4679, hsa-miR-548aq-5p, hsa-miR-7155-5p, hsa-miR-4496, hsa-miR-6512-5p, hsa-miR-4527, hsa-miR-3611, hsa-miR-8056, hsa-miR-152-3p, hsa-miR-4469, hsa-miR-3154, hsa-miR-4798-3p, hsa-miR-145-3p, hsa-miR-345-3p, hsa-miR-569, hsa-miR-3178, hsa-miR-5739, hsa-miR-4481, hsa-miR-3937,
hsa-miR-5000-5p, hsa-miR-518c-5p, hsa-miR-15b-5p, hsa-miR-570-3p, hsa-miR-451a, hsa-miR-668-5p, hsa-miR-211-3p, hsa-miR-548a-3p, hsa-miR-4307, hsa-miR-4436b-5p, hsa-miR-3162-3p, hsa-miR-517-5p, hsa-miR-4274, hsa-miR-378j, hsa-miR-5087, hsa-miR-1237-3p, hsa-miR-6085, hsa-miR-8059, hsa-miR-550a-3p, hsa-miR-718, hsa-miR-489-3p, hsa-miR-4266, hsa-miR-4725-5p, hsa-miR-5092, hsa-miR-6783-5p,
hsa-miR-3180-5p, hsa-miR-5195-3p, hsa-miR-422a, hsa-miR-103b, hsa-miR-4635, hsa-miR-329-5p, hsa-miR-4433a-5p, hsa-miR-7112-3p, hsa-miR-6854-3p, hsa-miR-4287, hsa-miR-99a-5p, hsa-miR-4665-5p, hsa-miR-4708-5p, hsa-miR-5681b, hsa-miR-1228-3p, hsa-miR-8054, hsa-miR-526b-3p, hsa-miR-6074, hsa-miR-3200-3p, hsa-miR-5584-5p, hsa-miR-548t-3p, hsa-miR-1471, hsa-miR-548at-5p, hsa-miR-548ax, hsa-miR-4661-5p,
hsa-miR-122-3p, hsa-miR-4660, hsa-miR-4690-3p, hsa-miR-5586-5p, hsa-miR-4497, hsa-miR-1910-5p, hsa-miR-151a-5p, hsa-miR-425-3p, hsa-miR-4694-3p, hsa-miR-6820-3p, hsa-miR-146a-5p, hsa-miR-4709-5p, hsa-miR-4528, hsa-miR-3190-3p, hsa-miR-4770, hsa-miR-3651, hsa-miR-8063, hsa-miR-3168, hsa-miR-2467-3p, hsa-miR-744-5p, hsa-miR-200a-5p, hsa-miR-532-3p, hsa-miR-498-5p, hsa-miR-4432, hsa-miR-3161,
hsa-let-7b-3p, hsa-miR-1203, hsa-miR-662, hsa-miR-4683, hsa-miR-4651, hsa-miR-6847-5p, hsa-miR-6790-3p, hsa-miR-8067, hsa-miR-200b-5p, hsa-miR-7161-5p, hsa-miR-3529-3p, hsa-miR-6860, hsa-miR-378g, hsa-miR-654-5p, hsa-miR-4687-5p, hsa-miR-1251-5p, hsa-miR-6751-3p, hsa-miR-4650-3p, hsa-miR-4768-5p, hsa-miR-28-5p, hsa-miR-561-5p, hsa-miR-2392, hsa-miR-4276, hsa-miR-6516-3p, hsa-miR-548d-5p,
hsa-miR-631, hsa-miR-4519, hsa-miR-34a-5p, hsa-miR-514b-3p, hsa-miR-3158-3p, hsa-miR-6806-5p, hsa-miR-6797-5p, hsa-miR-182-5p, hsa-miR-519c-5p, hsa-miR-3925-5p, hsa-miR-5688, hsa-miR-122-5p, hsa-miR-3184-3p, hsa-miR-3153, hsa-miR-8064, hsa-miR-375-3p, hsa-miR-193b-5p, hsa-miR-4737, hsa-miR-6782-3p, hsa-miR-4284, hsa-miR-466, hsa-miR-149-3p, hsa-miR-2117, hsa-miR-6827-5p, hsa-miR-345-5p,
hsa-miR-2053, hsa-miR-29b-2-5p, hsa-miR-568, hsa-miR-3065-3p, hsa-miR-490-3p, hsa-miR-519c-3p, hsa-miR-6816-3p, hsa-miR-595, hsa-miR-664b-3p, hsa-miR-513a-3p, hsa-miR-5089-5p, hsa-miR-6801-5p, hsa-miR-1912-3p, hsa-miR-4653-5p, hsa-miR-302e, hsa-miR-3927-3p, hsa-miR-6716-3p, hsa-miR-15b-3p, hsa-miR-3678-3p, hsa-miR-8485, hsa-miR-4303, hsa-miR-4456, hsa-miR-6760-3p, hsa-miR-548ap-5p, hsa-miR-3925-3p,
hsa-miR-599, hsa-miR-4797-3p, hsa-miR-199b-3p, hsa-miR-4254, hsa-miR-301a-5p, hsa-miR-330-3p, hsa-miR-4308, hsa-miR-7111-3p, hsa-miR-93-3p, hsa-miR-1287-3p, hsa-miR-1256, hsa-miR-5090, hsa-miR-206, hsa-miR-7152-3p, hsa-miR-3619-5p, hsa-miR-7849-3p, hsa-miR-1193, hsa-miR-3913-5p, hsa-miR-4684-5p, hsa-miR-145-5p, hsa-miR-3136-3p, hsa-miR-6858-5p, hsa-miR-6818-5p, hsa-miR-6866-3p, hsa-miR-532-5p,
hsa-miR-1914-3p, hsa-miR-4466, hsa-miR-29b-3p, hsa-miR-518f-5p, hsa-miR-302f, hsa-miR-376a-3p, hsa-miR-488-3p, hsa-miR-4712-5p, hsa-miR-6769a-3p, hsa-miR-7113-3p, hsa-miR-3117-5p, hsa-miR-8053, hsa-miR-1228-5p, hsa-miR-6813-3p, hsa-miR-1263, hsa-miR-4796-3p, hsa-miR-6871-3p, hsa-miR-3132, hsa-miR-4493, hsa-miR-4740-3p, hsa-miR-185-5p, hsa-miR-95-5p, hsa-miR-3617-3p, hsa-miR-3201, hsa-miR-6845-3p,
hsa-miR-3177-3p, hsa-miR-4701-5p, hsa-miR-6818-3p, hsa-miR-27b-3p, hsa-miR-4756-3p, hsa-miR-506-3p, hsa-miR-4748, hsa-miR-4664-5p, hsa-miR-8075, hsa-miR-548ab, hsa-miR-323a-5p, hsa-miR-552-5p, hsa-miR-4330, hsa-miR-1911-3p, hsa-miR-4279, hsa-miR-3682-5p, hsa-miR-1266-5p, hsa-miR-3679-5p, hsa-miR-455-3p, hsa-miR-10b-3p, hsa-miR-628-3p, hsa-miR-630, hsa-miR-6873-5p, hsa-miR-5193, hsa-miR-1277-5p,
hsa-miR-624-5p, hsa-miR-4734, hsa-miR-6877-3p, hsa-miR-522-5p, hsa-miR-3682-3p, hsa-miR-555, hsa-miR-548u, hsa-miR-101-3p, hsa-miR-204-3p, hsa-miR-374a-5p, hsa-miR-34c-5p, hsa-miR-8052, hsa-miR-3612, hsa-miR-4510, hsa-miR-3658, hsa-miR-6501-3p, hsa-miR-3978, hsa-miR-193b-3p, hsa-miR-5189-3p, hsa-miR-3126-5p, hsa-miR-6781-5p, hsa-miR-3118, hsa-miR-5197-3p, hsa-miR-4781-5p, hsa-miR-8079,
hsa-miR-491-5p, hsa-miR-4718, hsa-miR-296-3p, hsa-miR-583, hsa-miR-411-5p, hsa-miR-372-5p, hsa-miR-4761-3p, hsa-miR-4657, hsa-miR-379-5p, hsa-miR-3129-5p, hsa-miR-548b-5p, hsa-miR-548f-3p, hsa-miR-548q, hsa-miR-3690, hsa-miR-454-3p, hsa-miR-483-5p, hsa-miR-6855-5p, hsa-miR-3121-3p, hsa-miR-510-5p, hsa-miR-4645-5p, hsa-miR-487b-3p, hsa-miR-5684, hsa-miR-4704-5p, hsa-miR-433-3p, hsa-miR-5192,
hsa-miR-4649-5p, hsa-miR-6125, hsa-miR-6729-5p, hsa-miR-212-3p, hsa-miR-181a-2-3p, hsa-miR-22-5p, hsa-miR-6512-3p, hsa-miR-6503-5p, hsa-miR-556-5p, hsa-miR-6880-5p, hsa-miR-4761-5p, hsa-miR-3163, hsa-miR-4728-3p, hsa-miR-651-3p, hsa-miR-3120-5p, hsa-miR-4315, hsa-miR-1285-3p, hsa-miR-7977, hsa-miR-4735-5p, hsa-miR-541-5p, hsa-miR-6509-5p, hsa-miR-6757-3p, hsa-miR-199a-3p, hsa-miR-636, hsa-miR-3972,
hsa-miR-6722-3p, hsa-miR-19a-3p, hsa-miR-450b-5p, hsa-miR-6819-5p, hsa-miR-183-3p, hsa-miR-4324, hsa-miR-6789-3p, hsa-miR-1323, hsa-miR-593-5p, hsa-miR-6779-3p, hsa-miR-3117-3p, hsa-miR-502-3p, hsa-miR-5571-3p, hsa-miR-6761-5p, hsa-miR-5695, hsa-miR-6078, hsa-let-7f-1-3p, hsa-miR-6838-3p, hsa-miR-761, hsa-miR-563, hsa-miR-3187-5p, hsa-miR-6893-5p, hsa-miR-942-5p, hsa-miR-3157-3p, hsa-miR-922,
hsa-miR-6778-5p, hsa-miR-5572, hsa-miR-4789-3p, hsa-miR-5697, hsa-miR-328-5p, hsa-miR-4775, hsa-miR-652-5p, hsa-miR-548h-3p, hsa-miR-19b-2-5p, hsa-miR-4763-5p, hsa-miR-4712-3p, hsa-miR-6720-5p, hsa-miR-5003-3p, hsa-miR-222-5p, hsa-miR-4524a-3p, hsa-miR-5196-3p, hsa-miR-4460, hsa-miR-4757-3p, hsa-miR-642b-3p, hsa-miR-6872-3p, hsa-miR-296-5p, hsa-miR-182-3p, hsa-miR-6126, hsa-miR-765, hsa-miR-152-5p,
hsa-miR-10a-3p, hsa-miR-6746-5p, hsa-miR-6755-3p, hsa-miR-4659a-3p, hsa-miR-1229-3p, hsa-miR-19b-1-5p, hsa-miR-4764-5p, hsa-miR-4533, hsa-miR-4258, hsa-miR-5701, hsa-miR-5002-5p, hsa-miR-5187-5p, hsa-miR-423-3p, hsa-miR-5003-5p, hsa-miR-3652, hsa-miR-30b-5p, hsa-miR-4271, hsa-miR-6769b-5p, hsa-miR-431-5p, hsa-miR-6715a-3p, hsa-miR-7973, hsa-miR-4451, hsa-miR-676-3p, hsa-miR-99b-3p, hsa-let-7f-2-3p,
hsa-miR-6891-5p, hsa-miR-6127, hsa-miR-875-5p, hsa-miR-4652-5p, hsa-miR-4446-5p, hsa-miR-6885-3p, hsa-miR-675-5p, hsa-miR-659-5p, hsa-miR-4502, hsa-miR-574-5p, hsa-miR-32-3p, hsa-miR-491-3p, hsa-miR-6807-3p, hsa-miR-6514-3p, hsa-miR-6840-3p, hsa-miR-320d, hsa-miR-127-5p, hsa-miR-125b-5p, hsa-miR-4795-5p, hsa-miR-4663, hsa-miR-3135b, hsa-miR-758-5p, hsa-miR-7705, hsa-miR-6875-3p, hsa-miR-6733-5p,
hsa-miR-548aj-5p, hsa-miR-5004-5p, hsa-miR-124-3p, hsa-miR-5591-5p, hsa-miR-6895-5p, hsa-miR-647, hsa-miR-4691-3p, hsa-miR-203b-5p, hsa-miR-520h, hsa-miR-6892-3p, hsa-miR-523-5p, hsa-miR-6842-3p, hsa-miR-6809-5p, hsa-miR-4281, hsa-miR-148a-5p, hsa-miR-325, hsa-miR-642a-3p, hsa-miR-2682-3p, hsa-miR-136-5p, hsa-miR-3170, hsa-miR-4774-3p, hsa-miR-4320, hsa-miR-1909-5p, hsa-miR-4490, hsa-miR-1252-3p,
hsa-miR-377-3p, hsa-miR-376c-3p, hsa-miR-6888-3p, hsa-miR-6804-3p, hsa-miR-5692c, hsa-miR-892c-5p, hsa-miR-670-3p, hsa-miR-24-3p, hsa-miR-219a-5p, hsa-miR-5703, hsa-miR-4463, hsa-miR-140-3p, hsa-miR-6809-3p, hsa-miR-7157-5p, hsa-miR-6735-5p, hsa-miR-302a-3p, hsa-miR-520g-5p, hsa-miR-3680-3p, hsa-miR-3194-3p, hsa-miR-4682, hsa-miR-3155a, hsa-miR-5585-3p, hsa-miR-140-5p, hsa-miR-519a-5p, hsa-miR-3934-3p,
hsa-miR-338-5p, hsa-miR-5706, hsa-miR-2114-3p, hsa-miR-513c-3p, hsa-miR-6813-5p, hsa-miR-515-5p, hsa-miR-651-5p, hsa-miR-887-3p, hsa-miR-6513-3p, hsa-miR-4484, hsa-miR-3145-5p, hsa-miR-133a-3p, hsa-miR-4638-3p, hsa-miR-6808-5p, hsa-miR-365b-5p, hsa-miR-302d-3p, hsa-miR-376a-5p, hsa-miR-6887-5p, hsa-miR-6732-3p, hsa-miR-578, hsa-miR-219a-1-3p, hsa-miR-874-5p, hsa-miR-4794, hsa-miR-6766-5p, hsa-miR-7151-5p,
hsa-miR-6772-5p, hsa-miR-8065, hsa-miR-93-5p, hsa-miR-185-3p, hsa-miR-6090, hsa-miR-1305, hsa-miR-520a-5p, hsa-miR-760, hsa-miR-541-3p, hsa-miR-5094, hsa-miR-33a-3p, hsa-miR-3714, hsa-miR-7155-3p, hsa-miR-1270, hsa-miR-1294, hsa-miR-3675-3p, hsa-miR-421, hsa-miR-6854-5p, hsa-miR-921, hsa-miR-1246, hsa-miR-3909, hsa-miR-370-5p, hsa-miR-3688-5p, hsa-miR-324-5p, hsa-miR-548ao-5p,
hsa-miR-4738-3p, hsa-miR-10a-5p, hsa-miR-4514, hsa-miR-6780a-3p, hsa-miR-4425, hsa-miR-4454, hsa-miR-6852-5p, hsa-miR-202-3p, hsa-miR-767-5p, hsa-miR-520b-3p, hsa-miR-130a-3p, hsa-miR-3149, hsa-miR-3133, hsa-miR-1911-5p, hsa-miR-221-3p, hsa-miR-633, hsa-miR-181d-5p, hsa-miR-5011-5p, hsa-miR-4797-5p, hsa-miR-4534, hsa-miR-6776-3p, hsa-miR-6846-5p, hsa-miR-7158-3p, hsa-miR-887-5p, hsa-miR-6830-5p,
hsa-miR-4309, hsa-miR-892b, hsa-miR-5007-3p, hsa-miR-518b, hsa-miR-4743-3p, hsa-miR-18a-3p, hsa-miR-6890-3p, hsa-miR-6734-3p, hsa-miR-6796-5p, hsa-miR-1234-3p, hsa-miR-5197-5p, hsa-miR-6817-5p, hsa-miR-6829-3p, hsa-miR-196b-5p, hsa-miR-125a-3p, hsa-miR-548o-3p, hsa-miR-889-5p, hsa-miR-4703-3p, hsa-miR-668-3p, hsa-miR-24-2-5p, hsa-miR-6499-3p, hsa-miR-1252-5p, hsa-miR-4742-5p, hsa-miR-7112-5p, hsa-miR-4757-5p,
hsa-miR-4715-5p, hsa-miR-374b-5p, hsa-miR-342-3p, hsa-miR-4800-5p, hsa-miR-520f-5p, hsa-miR-601, hsa-miR-487a-3p, hsa-miR-4524a-5p, hsa-miR-184, hsa-miR-376b-5p, hsa-miR-4633-3p, hsa-miR-6846-3p, hsa-miR-425-5p, hsa-miR-6748-5p, hsa-miR-128-3p, hsa-miR-4707-3p, hsa-miR-4272, hsa-miR-548am-3p, hsa-miR-3130-3p, hsa-miR-197-5p, hsa-miR-193a-3p, hsa-miR-320e, hsa-miR-658, hsa-miR-210-3p, hsa-miR-616-3p,
hsa-miR-1233-3p, hsa-miR-448, hsa-miR-3124-3p, hsa-miR-6129, hsa-miR-450b-3p, hsa-miR-6887-3p, hsa-miR-542-3p, hsa-miR-181a-5p, hsa-miR-4731-3p, hsa-miR-150-5p, hsa-miR-346, hsa-miR-506-5p, hsa-miR-19a-5p, hsa-miR-3692-5p, hsa-miR-5692b, hsa-miR-4296, hsa-miR-103a-3p, hsa-miR-380-5p, hsa-miR-1182, hsa-miR-3134, hsa-miR-6089, hsa-miR-3162-5p, hsa-miR-653-5p, hsa-miR-1255a, hsa-miR-409-5p,
hsa-miR-4522, hsa-miR-548ac, hsa-miR-186-3p, hsa-miR-329-3p, hsa-miR-6507-3p, hsa-miR-2467-5p, hsa-miR-6775-3p, hsa-miR-7843-3p, hsa-miR-433-5p, hsa-miR-3164, hsa-miR-6875-5p, hsa-miR-15a-5p, hsa-miR-133b, hsa-miR-6811-5p, hsa-miR-6514-5p, hsa-miR-580-3p, hsa-miR-129-5p, hsa-miR-3119, hsa-miR-6794-3p, hsa-miR-4711-5p, hsa-miR-3122, hsa-miR-6882-5p, hsa-miR-320a-3p, hsa-miR-1909-3p, hsa-miR-4263,
hsa-miR-1244, hsa-miR-3918, hsa-miR-6828-5p, hsa-miR-1284, hsa-miR-514a-3p, hsa-miR-365b-3p, hsa-miR-619-5p, hsa-miR-3141, hsa-miR-33b-3p, hsa-miR-1296-3p, hsa-miR-4769-3p, hsa-miR-3156-3p, hsa-miR-4325, hsa-miR-3665, hsa-miR-877-3p, hsa-miR-561-3p, hsa-miR-4766-5p, hsa-miR-6843-3p, hsa-miR-17-5p, hsa-miR-1306-5p, hsa-miR-30d-3p, hsa-miR-6797-3p, hsa-miR-3065-5p, hsa-miR-3934-5p, hsa-miR-520c-3p,
hsa-miR-5588-3p, hsa-miR-4427, hsa-miR-3661, hsa-miR-3614-3p, hsa-miR-516a-3p, hsa-miR-6858-3p, hsa-miR-125b-1-3p, hsa-miR-6870-5p, hsa-miR-4638-5p, hsa-miR-6754-5p, hsa-miR-6796-3p, hsa-miR-195-5p, hsa-miR-4790-5p, hsa-miR-3183, hsa-miR-361-3p, hsa-miR-1343-5p, hsa-miR-4504, hsa-miR-4655-3p, hsa-miR-381-5p, hsa-miR-6756-3p, hsa-miR-663b, hsa-miR-591, hsa-miR-4323, hsa-miR-3605-5p, hsa-miR-1273h-3p,
hsa-miR-2355-5p, hsa-miR-637, hsa-miR-6083, hsa-miR-4453, hsa-miR-519e-3p, hsa-miR-548ad-5p, hsa-miR-4691-5p, hsa-miR-493-3p, hsa-miR-6510-5p, hsa-miR-410-5p, hsa-miR-25-5p, hsa-miR-675-3p, hsa-miR-4755-5p, hsa-miR-1324, hsa-miR-6805-5p, hsa-miR-208a-3p, hsa-miR-4648, hsa-miR-527, hsa-miR-130a-5p, hsa-miR-100-5p, hsa-miR-8071, hsa-miR-641, hsa-miR-6821-5p, hsa-miR-664a-5p, hsa-miR-671-5p,
hsa-miR-1293, hsa-miR-4257, hsa-miR-490-5p, hsa-miR-4312, hsa-miR-1250-3p, hsa-miR-7704, hsa-miR-17-3p, hsa-miR-4676-3p, hsa-miR-4658, hsa-miR-3152-3p, hsa-miR-4436b-3p, hsa-miR-3973, hsa-miR-367-5p, hsa-miR-4780, hsa-miR-5587-3p, hsa-miR-142-5p, hsa-miR-4267, hsa-miR-5093, hsa-miR-1343-3p, hsa-miR-885-5p, hsa-miR-4253, hsa-miR-6865-3p, hsa-miR-544b, hsa-miR-4447, hsa-miR-4433b-5p,
hsa-miR-6816-5p, hsa-miR-1268a, hsa-miR-4433b-3p, hsa-miR-4786-3p, hsa-miR-6787-5p, hsa-miR-135a-3p, hsa-miR-4488, hsa-miR-181b-2-3p, hsa-miR-6751-5p, hsa-miR-2115-3p, hsa-miR-3688-3p, hsa-miR-8072, hsa-miR-1468-3p, hsa-miR-3144-3p, hsa-miR-3179, hsa-miR-5195-5p, hsa-miR-6763-5p, hsa-miR-6841-3p, hsa-miR-2116-5p, hsa-miR-6869-5p, hsa-miR-548s, hsa-miR-3194-5p, hsa-miR-6877-5p, hsa-miR-4789-5p, hsa-miR-9-3p,
hsa-miR-3667-5p, hsa-miR-500a-5p, hsa-miR-449b-5p, hsa-miR-196a-5p, hsa-miR-6864-3p, hsa-miR-6128, hsa-miR-3960, hsa-miR-6783-3p, hsa-miR-5699-5p, hsa-miR-7161-3p, hsa-miR-5699-3p, hsa-miR-6885-5p, hsa-miR-3185, hsa-miR-892a, hsa-miR-6503-3p, hsa-miR-324-3p, hsa-miR-514a-5p, hsa-miR-584-5p, hsa-miR-6804-5p, hsa-miR-6727-5p, hsa-miR-643, hsa-miR-499a-5p, hsa-miR-452-3p, hsa-miR-593-3p, hsa-miR-665,
hsa-miR-4653-3p, hsa-miR-6889-3p, hsa-miR-4486, hsa-miR-548b-3p, hsa-miR-3916, hsa-miR-4475, hsa-miR-6886-3p, hsa-miR-6852-3p, hsa-miR-1908-5p, hsa-miR-1205, hsa-miR-4778-3p, hsa-miR-362-3p, hsa-miR-548x-5p, hsa-miR-4732-5p, hsa-miR-3619-3p, hsa-miR-4768-3p, hsa-miR-3944-5p, hsa-miR-3907, hsa-miR-548au-5p, hsa-miR-519d-5p, hsa-miR-524-5p, hsa-miR-4523, hsa-miR-5001-5p, hsa-miR-575, hsa-miR-4678,
hsa-miR-3150a-3p, hsa-miR-136-3p, hsa-miR-3646, hsa-miR-625-5p, hsa-miR-4537, hsa-miR-492, hsa-miR-6788-5p, hsa-miR-3140-5p, hsa-miR-586, hsa-miR-548ag, hsa-miR-1322, hsa-miR-3689a-3p, hsa-miR-6511a-3p, hsa-miR-4438, hsa-miR-661, hsa-miR-6795-5p, hsa-miR-34c-3p, hsa-miR-4719, hsa-miR-6741-3p, hsa-miR-144-5p, hsa-miR-3689c, hsa-miR-6504-3p, hsa-miR-4717-5p, hsa-miR-4693-3p, hsa-miR-4736,
hsa-miR-3196, hsa-miR-3192-5p, hsa-miR-3618, hsa-miR-770-5p, hsa-miR-6862-3p, hsa-miR-545-3p, hsa-miR-3680-5p, hsa-miR-331-5p, hsa-miR-1200, hsa-miR-5583-5p, hsa-miR-924, hsa-miR-3174, hsa-miR-141-5p, hsa-miR-219a-2-3p, hsa-miR-7108-3p, hsa-miR-376c-5p, hsa-miR-6727-3p, hsa-miR-875-3p, hsa-miR-4302, hsa-miR-7847-3p, hsa-miR-6802-5p, hsa-miR-4260, hsa-miR-557, hsa-miR-6792-5p, hsa-miR-3622b-3p,
hsa-miR-3621, hsa-miR-548c-3p, hsa-miR-204-5p, hsa-miR-4769-5p, hsa-miR-6835-3p, hsa-miR-1260b, hsa-miR-645, hsa-miR-2115-5p, hsa-miR-219b-5p, hsa-miR-215-5p, hsa-miR-3199, hsa-miR-96-3p, hsa-miR-6777-5p, hsa-miR-4666a-5p, hsa-miR-21-3p, hsa-miR-5587-5p, hsa-miR-4700-5p, hsa-miR-6833-5p, hsa-miR-4799-3p, hsa-miR-376b-3p, hsa-miR-216a-3p, hsa-miR-6736-5p, hsa-miR-518a-5p, hsa-miR-34b-3p, hsa-miR-4474-3p,
hsa-miR-3064-5p, hsa-miR-1265, hsa-miR-323b-5p, hsa-miR-4505, hsa-miR-194-3p, hsa-miR-627-5p, hsa-miR-5579-5p, hsa-miR-4539, hsa-miR-106b-3p, hsa-miR-589-5p, hsa-miR-548ah-5p, hsa-miR-505-5p, hsa-miR-4439, hsa-miR-222-3p, hsa-miR-383-5p, hsa-miR-4516, hsa-miR-4659b-3p, hsa-miR-5586-3p, hsa-miR-3193, hsa-miR-499a-3p, hsa-miR-1181, hsa-miR-508-5p, hsa-let-7g-3p, hsa-miR-802, hsa-miR-4326,
hsa-miR-504-5p, hsa-miR-369-3p, hsa-miR-1227-5p, hsa-miR-5002-3p, hsa-miR-6755-5p, hsa-miR-550b-2-5p, hsa-miR-548n, hsa-miR-572, hsa-miR-107, hsa-miR-6855-3p, hsa-miR-155-5p, hsa-miR-4689, hsa-miR-5004-3p, hsa-miR-4256, hsa-miR-6784-3p, hsa-miR-153-5p, hsa-miR-20b-5p, hsa-miR-937-5p, hsa-miR-130b-3p, hsa-miR-23a-3p, hsa-miR-6718-5p, hsa-miR-1299, hsa-miR-7854-3p, hsa-miR-26a-1-3p, hsa-miR-4706,
hsa-miR-6886-5p, hsa-miR-1538, hsa-miR-6881-3p, hsa-miR-6821-3p, hsa-miR-7-5p, hsa-miR-6726-3p, hsa-miR-499b-3p, hsa-miR-4515, hsa-miR-6773-3p, hsa-miR-450a-2-3p, hsa-miR-3129-3p, hsa-miR-187-5p, hsa-miR-6747-5p, hsa-miR-6769b-3p, hsa-miR-6883-5p, hsa-miR-504-3p, hsa-miR-30a-5p, hsa-miR-486-5p, hsa-miR-7106-3p, hsa-miR-4421, hsa-miR-1306-3p, hsa-miR-4420, hsa-miR-670-5p, hsa-miR-6505-5p, hsa-miR-4470,
hsa-miR-378d, hsa-miR-6780a-5p, hsa-miR-191-5p, hsa-miR-548az-5p, hsa-miR-1183, hsa-miR-4733-3p, hsa-miR-199a-5p, hsa-miR-23c, hsa-miR-6889-5p, hsa-miR-8077, hsa-miR-499b-5p, hsa-miR-5707, hsa-miR-3121-5p, hsa-miR-889-3p, hsa-miR-103a-2-5p, hsa-miR-320c, hsa-miR-3165, hsa-miR-6728-5p, hsa-miR-1255b-2-3p, hsa-miR-6762-3p, hsa-miR-648, hsa-miR-6776-5p, hsa-miR-4476, hsa-miR-1226-3p, hsa-miR-6764-3p,
hsa-miR-6742-5p, hsa-miR-6879-5p, hsa-miR-6824-3p, hsa-miR-126-5p, hsa-miR-6861-5p, hsa-miR-493-5p, hsa-miR-339-3p, hsa-miR-3173-3p, hsa-miR-3157-5p, hsa-miR-485-3p, hsa-miR-216b-3p, hsa-miR-4632-5p, hsa-miR-494-3p, hsa-miR-634, hsa-miR-3935, hsa-miR-378h, hsa-miR-6851-5p, hsa-miR-4790-3p, hsa-miR-374c-5p, hsa-miR-6826-3p, hsa-miR-29b-1-5p, hsa-miR-1303, hsa-miR-30e-3p, hsa-miR-548g-5p, hsa-miR-6815-3p,
hsa-miR-511-5p, hsa-miR-3606-3p, hsa-miR-6790-5p, hsa-miR-8055, hsa-miR-218-1-3p, hsa-miR-3679-3p, hsa-miR-4727-5p, hsa-miR-522-3p, hsa-miR-5009-3p, hsa-miR-548aj-3p, hsa-miR-4795-3p, hsa-miR-6795-3p, hsa-miR-598-3p, hsa-miR-6084, hsa-miR-766-3p, hsa-miR-3678-5p, hsa-miR-660-3p, hsa-miR-6791-3p, hsa-miR-1914-5p, hsa-miR-188-3p, hsa-miR-4696, hsa-miR-6721-5p, hsa-miR-135b-5p, hsa-miR-548ae-3p, hsa-miR-7974,
hsa-miR-590-5p, hsa-miR-605-5p, hsa-miR-4776-5p, hsa-miR-8089, hsa-miR-8058, hsa-miR-1976, hsa-miR-6165, hsa-miR-5194, hsa-miR-3911, hsa-miR-4716-5p, hsa-miR-138-2-3p, hsa-miR-6134, hsa-miR-4762-3p, hsa-miR-6715b-3p, hsa-miR-5191, hsa-miR-6832-3p, hsa-miR-596, hsa-miR-7154-5p, hsa-miR-4667-3p, hsa-miR-3167, hsa-miR-98-3p, hsa-miR-8073, hsa-miR-4787-3p, hsa-miR-548am-5p, hsa-miR-6767-3p,
hsa-miR-3689d, hsa-miR-6736-3p, hsa-miR-6747-3p, hsa-miR-7844-5p, hsa-miR-3922-5p, hsa-miR-200a-3p, hsa-miR-26a-2-3p, hsa-miR-4745-3p, hsa-miR-888-5p, hsa-miR-4525, hsa-miR-6814-5p, hsa-miR-525-5p, hsa-miR-548e-3p, hsa-miR-6865-5p, hsa-miR-6848-3p, hsa-miR-3977, hsa-miR-3158-5p, hsa-miR-1295b-3p, hsa-miR-3180-3p, hsa-miR-4485-5p, hsa-miR-7855-5p, hsa-miR-5590-5p, hsa-miR-486-3p, hsa-miR-6502-3p, hsa-miR-6732-5p,
hsa-miR-544a, hsa-miR-548ba, hsa-miR-548g-3p, hsa-miR-129-1-3p, hsa-miR-134-5p, hsa-miR-3190-5p, hsa-miR-8069, hsa-miR-3197, hsa-miR-4649-3p, hsa-miR-762, hsa-miR-374a-3p, hsa-miR-452-5p, hsa-miR-3649, hsa-miR-3074-3p, hsa-miR-5583-3p, hsa-miR-362-5p, hsa-miR-941, hsa-miR-4781-3p, hsa-miR-4467, hsa-miR-3664-5p, hsa-miR-5582-5p, hsa-miR-4672, hsa-miR-146b-5p, hsa-miR-15a-3p, hsa-miR-576-5p,
hsa-miR-4686, hsa-miR-7978, hsa-miR-10b-5p, hsa-miR-4758-3p, hsa-miR-6826-5p, hsa-miR-138-1-3p, hsa-miR-195-3p, hsa-miR-26a-5p, hsa-miR-519a-3p, hsa-miR-539-5p, hsa-miR-1180-3p, hsa-miR-1225-3p, hsa-miR-192-3p, hsa-miR-371b-5p, hsa-miR-1207-3p, hsa-miR-584-3p, hsa-miR-4507, hsa-miR-4446-3p, hsa-miR-6730-3p, hsa-miR-6837-5p, hsa-miR-3615, hsa-miR-18a-5p, hsa-miR-3186-5p, hsa-miR-1227-3p, hsa-miR-4259,
hsa-miR-6515-3p, hsa-miR-133a-5p, hsa-miR-335-3p, hsa-miR-33a-5p, hsa-miR-4662b, hsa-miR-548p, hsa-miR-141-3p, hsa-miR-4294, hsa-miR-190a-3p, hsa-miR-1231, hsa-miR-4526, hsa-miR-6778-3p, hsa-miR-1286, hsa-miR-217-5p, hsa-miR-3198, hsa-miR-101-5p, hsa-miR-3150b-3p, hsa-miR-496, hsa-miR-548k, hsa-miR-1249-3p, hsa-miR-6802-3p, hsa-miR-6814-3p, hsa-miR-6829-5p, hsa-miR-4729, hsa-miR-4530,
hsa-miR-1224-3p, hsa-miR-1245b-5p, hsa-miR-1910-3p, hsa-miR-589-3p, hsa-miR-4443, hsa-miR-542-5p, hsa-miR-8080, hsa-miR-1913, hsa-miR-16-1-3p, hsa-miR-4685-5p, hsa-miR-6756-5p, hsa-miR-518c-3p, hsa-miR-6824-5p, hsa-miR-4305, hsa-miR-4300, hsa-miR-149-5p, hsa-miR-5190, hsa-miR-548h-5p, hsa-miR-4434, hsa-miR-210-5p, hsa-miR-4310, hsa-miR-1233-5p, hsa-miR-3974, hsa-miR-548i, hsa-miR-3976

microRNA set: Pathways in cancer
